Organism: Rattus norvegicus
Source: Rat Genome Database disease ontology annotations
Evidence codes: ISO sequence orthology

Genes annotated directly (1):
- Hoxa11 (homeobox A11): ISO from ClinVar; ISO from CTD PMID:24239177

Further genes annotated to more specific terms (2):
Cav1 Mecom

Disease: Radioulnar Synostosis with Amegakaryocytic Thrombocytopenia
Identifier: DOID:9002496
Synonyms: congenital thrombocytopenia with radioulnar synostosis; CTRUS; RUSAT
Parent terms: is a thrombocytopenia; is a radioulnar synostosis
Child terms with annotated genes: Radioulnar Synostosis with Amegakaryocytic Thrombocytopenia 1 (2); Radioulnar Synostosis with Amegakaryocytic Thrombocytopenia 2 (2)
